Gene list: regulation of DNA-directed DNA polymerase activity
Species: Homo sapiens
Database: Harmonizome dataset GO Biological Process Annotations 2023
Link: http://amigo.geneontology.org/amigo/term/GO_1900262
Set type: biological process
Association: gene-biological process associations from curated gene annotations
Measurement: association by literature curation

Genes (13):
CHTF18, CHTF8, DSCC1, GINS1, GINS2, GINS3, GINS4, PCNA, POLG2, RFC2, RFC3, RFC4, RFC5
